# PLD3

Organism: Homo sapiens
Source: miEAA, miRTarBase mature

microRNAs (65):
- hsa-let-7a-5p
- hsa-let-7b-5p
- hsa-let-7c-5p
- hsa-let-7d-5p
- hsa-let-7e-5p
- hsa-let-7f-5p
- hsa-let-7g-5p
- hsa-let-7i-5p
- hsa-miR-1233-5p
- hsa-miR-16-5p
- hsa-miR-185-5p
- hsa-miR-1909-3p
- hsa-miR-1972
- hsa-miR-2278
- hsa-miR-30c-1-3p
- hsa-miR-30c-2-3p
- hsa-miR-3150b-3p
- hsa-miR-3175
- hsa-miR-320a-3p
- hsa-miR-335-5p
- hsa-miR-363-5p
- hsa-miR-3689d
- hsa-miR-3927-3p
- hsa-miR-4293
- hsa-miR-4306
- hsa-miR-4447
- hsa-miR-4451
- hsa-miR-4458
- hsa-miR-4472
- hsa-miR-449b-3p
- hsa-miR-4500
- hsa-miR-4644
- hsa-miR-4650-5p
- hsa-miR-4651
- hsa-miR-4689
- hsa-miR-4784
- hsa-miR-484
- hsa-miR-505-5p
- hsa-miR-544b
- hsa-miR-588
- hsa-miR-608
- hsa-miR-6134
- hsa-miR-6510-5p
- hsa-miR-6722-3p
- hsa-miR-6731-5p
- hsa-miR-6745
- hsa-miR-6751-5p
- hsa-miR-6752-5p
- hsa-miR-6778-5p
- hsa-miR-6786-5p
- hsa-miR-6788-5p
- hsa-miR-6803-5p
- hsa-miR-6831-5p
- hsa-miR-6835-5p
- hsa-miR-6842-5p
- hsa-miR-6851-5p
- hsa-miR-6858-5p
- hsa-miR-6878-5p
- hsa-miR-6880-5p
- hsa-miR-7110-5p
- hsa-miR-7847-3p
- hsa-miR-8085
- hsa-miR-877-5p
- hsa-miR-92a-2-5p
- hsa-miR-98-5p
